Organism: Homo sapiens
Source: Probes & Drugs

Targets (5):
- GHSR (growth hormone secretagogue receptor): biochemical pActivity 6.7
- KCNH2 (potassium voltage-gated channel subfamily H member 2): cellular pActivity 5.0
- SCN5A (sodium voltage-gated channel alpha subunit 5): biochemical pActivity 5.2; cellular pActivity 5.2
- SCN9A (sodium voltage-gated channel alpha subunit 9): biochemical pActivity 6.8; cellular pActivity 6.8
- SLC6A3 (solute carrier family 6 member 3): biochemical pActivity 5.7

Compound: PD190229
